type 1 angiotensin receptor binding (GO:0031702)
Homo sapiens, miEAA, GO Annotations indirect mature

microRNAs (14):
hsa-miR-6892-3p, hsa-miR-2276-5p, hsa-miR-4659b-3p, hsa-miR-4448, hsa-miR-6875-3p, hsa-miR-6809-3p, hsa-miR-6868-3p, hsa-miR-4753-3p, hsa-miR-129-5p, hsa-miR-1248, hsa-miR-130b-5p, hsa-miR-26b-5p, hsa-miR-1237-3p, hsa-miR-4659a-3p
